dorsal nucleus of ventral telencephalon
Danio rerio, Alliance of Genome Resources curated wild-type expression

Periventricular nucleus which lies rostral to the anterior commissure and is contiguous caudally with the supracommissural nucleus of the ventral telencephalon. From Neuroanatomy of the Zebrafish Brain.

Identifier: ZFA:0000343
Synonyms: area ventralis telencephali, nucleus dorsalis; dorsal nucleus of V
Parent terms: is a periventricular nucleus of ventral telencephalon
Aspect: zebrafish anatomy

Genes expressed here (69):
- adipor1a (adiponectin receptor 1a): (Adult, RNA in situ) PMID:30843204
- adipor1b (adiponectin receptor 1b): (Adult, RNA in situ) PMID:30843204
- adipor2 (adiponectin receptor 2): (Adult, RNA in situ) PMID:30843204
- anos1a (anosmin 1a): (Adult, RNA in situ) PMID:22472058
- anos1b (anosmin 1b): (Adult, RNA in situ) PMID:22472058
- bpifcl (BPI fold containing family C, like): (Juvenile:Days 45-89, RNA in situ) PMID:28801581; (Adult, RNA in situ) PMID:28801581
- calb2b (calbindin 2b): (Adult, immunohistochemistry) PMID:16320255
- cyp11a1.1 (cytochrome P450 family 11 subfamily A member 1, tandem duplicate 1): (Adult, RNA in situ) PMID:29486070
- cyp11a1.2 (cytochrome P450 family 11 subfamily A member 1, tandem duplicate 2): (Adult, RNA in situ) PMID:29486070
- cyp11c1 (cytochrome P450, family 11, subfamily C, polypeptide 1): (Adult, RNA in situ) PMID:29486070
- cyp17a1 (cytochrome P450 family 17 subfamily A member 1): (Adult, RNA in situ) PMID:29486070
- cyp17a2 (cytochrome P450, family 17, subfamily A, polypeptide 2): (Adult, RNA in situ) PMID:29486070
- cyp21a2 (cytochrome P450 family 21 subfamily A member 2): (Adult, RNA in situ) PMID:29486070
- dacha (dachshund a): (Adult, RNA in situ) PMID:25556858
- dlx1a (distal-less homeobox 1a): (Adult, RNA in situ) PMID:32497078
- dlx2a (distal-less homeobox 2a): (Adult, RNA in situ) PMID:32497078
- dlx5a (distal-less homeobox 5a): (Adult, RNA in situ) PMID:32497078
- dlx6a (distal-less homeobox 6a): (Adult, RNA in situ) PMID:32497078
- dre-mir-153a (microRNA 153a): (Adult, RNA in situ) PMID:17711588
- dre-mir-221 (microRNA 221): (Adult, RNA in situ) PMID:17711588
- dre-mir-222 (microRNA 222): (Adult, RNA in situ) PMID:17711588
- fdx1 (ferredoxin 1): (Adult, RNA in situ) PMID:29486070
- fdx1b (ferredoxin 1b): (Adult, RNA in situ) PMID:29486070
- foxj1a (forkhead box J1a): (Adult, RNA in situ) PMID:25556858
- gad1b (glutamate decarboxylase 1b): (Adult, RNA in situ) PMID:29339520; (Adult, RNA in situ) PMID:19673006
- gad2 (glutamate decarboxylase 2): (Adult, RNA in situ) PMID:32497078
- grm8a (glutamate metabotropic receptor 8a): (Adult, RNA in situ) PMID:35769333
- grm8b (glutamate metabotropic receptor 8b): (Adult, RNA in situ) PMID:35769333
- hrh3 (histamine receptor H3): (Adult, RNA in situ) PMID:32743878
- hsd11b2 (hydroxysteroid 11-beta dehydrogenase 2): (Adult, RNA in situ) PMID:23042946
- hsd3b1 (hydroxy-delta-5-steroid dehydrogenase, 3 beta- and steroid delta-isomerase 1): (Adult, RNA in situ) PMID:29486070
- hsd3b2 (hydroxy-delta-5-steroid dehydrogenase, 3 beta- and steroid delta-isomerase 2): (Adult, RNA in situ) PMID:29486070
- htr1d (5-hydroxytryptamine receptor 1D): (Adult, RNA in situ) PMID:18839395
- id1 (inhibitor of DNA binding 1, HLH protein): (Adult, RNA in situ) PMID:26107416
- id2a (inhibitor of DNA binding 2a): (Adult, RNA in situ) PMID:26107416
- id3 (inhibitor of DNA binding 3): (Adult, RNA in situ) PMID:26107416
- id4 (inhibitor of DNA binding 4): (Adult, RNA in situ) PMID:26107416
- kcnk10a (potassium two pore domain channel subfamily K member 10a): (Adult, RNA in situ) PMID:29074372
- kiss1ra (KISS1 receptor a): (Adult, immunohistochemistry) PMID:31471710
- letm1 (leucine zipper and EF-hand containing transmembrane protein 1): (Adult, RNA in situ) PMID:35697381
- mdka (midkine a): (Adult, RNA in situ) PMID:35204047
- mdkb (midkine b): (Adult, RNA in situ) PMID:35204047
- mir92b (microRNA 92b): (Adult, RNA in situ) PMID:17711588; (Larval:Day 5, RNA in situ) PMID:17711588
- mtbl (metallothionein-B-like): (Adult, RNA in situ) PMID:26571427
- myclb (MYCL proto-oncogene, bHLH transcription factor b): (Adult, RNA in situ) PMID:25556858
- nlgn2b (neuroligin 2b): (Adult, RNA in situ) PMID:20063411
- nlgn4xa (neuroligin 4 X-linked a): (Adult, RNA in situ) PMID:20063411
- nlgn4xb (neuroligin 4 X-linked b): (Adult, RNA in situ) PMID:20063411
- pcdh17 (protocadherin 17): (Adult, RNA in situ) PMID:25612302
- pcdh19 (protocadherin 19): (Adult, RNA in situ) PMID:25612302
- pgr (progesterone receptor): (Adult, RNA in situ) PMID:22140581
- pmch (pro-melanin-concentrating hormone): (Adult, immunohistochemistry) PMID:19827161
- pou3f1 (POU class 3 homeobox 1): (Adult, RNA in situ) PMID:25556858
- pou3f3b (POU class 3 homeobox 3b): (Adult, RNA in situ) PMID:25556858
- prl2 (prolactin 2): (Adult, immunohistochemistry) PMID:19584915
- prok2 (prokineticin 2): (Adult, RNA in situ) PMID:20102264
- rbfox1 (RNA binding fox-1 homolog 1): (Adult, RNA in situ) PMID:38374212
- septin3 (septin 3): (Adult, RNA in situ) PMID:28261064
- septin5a (septin 5a): (Adult, RNA in situ) PMID:28261064
- septin5b (septin 5b): (Adult, RNA in situ) PMID:28261064
- six3b (SIX homeobox 3b): (Adult, RNA in situ) PMID:25556858
- six6a (SIX homeobox 6a): (Adult, RNA in situ) PMID:25556858
- slc2a3a (solute carrier family 2 member 3a): (Adult, RNA in situ) PMID:31507372
- spred2b (sprouty related EVH1 domain containing 2b): (Adult, RNA in situ) PMID:27427471
- tac1 (tachykinin precursor 1): (Adult, RNA in situ) PMID:33763023
- tafa2: (Adult, RNA in situ) PMID:29339520
- ucn1 (urocortin 1): (Adult, RNA in situ) PMID:17436299
- vax1 (ventral anterior homeobox 1): (Adult, RNA in situ) PMID:25556858
- znf536 (zinc finger protein 536): (Adult, RNA in situ) PMID:38331943
